Organism: Candida albicans SC5314
Source: Gene Ontology annotations
Aspect: molecular function
Evidence codes: IEA electronic annotation

Genes annotated directly (2):
- LEU4 (2-isopropylmalate synthase): enables, IEA
- LEU42 (Leu42p): enables, IEA

Further genes annotated to more specific terms (5):
- ERG13 (hydroxymethylglutaryl-CoA synthase)
- CIT1 (citrate (Si)-synthase)
- MLS1 (malate synthase)
- LYS21 (homocitrate synthase)
- LYS22 (Lys22p)

GO term: acyltransferase activity, acyl groups converted into alkyl on transfer
Catalysis of the transfer of an acyl group from one compound (donor) to another (acceptor), with the acyl group being converted into alkyl on transfer.
Identifier: GO:0046912
Synonyms: acyltransferase, acyl groups converted into alkyl on transfer; transferase activity, transferring acyl groups, acyl groups converted into alkyl on transfer
Parent terms: is a acyltransferase activity
Child terms with annotated genes: 2-isopropylmalate synthase activity (2); ATP citrate synthase activity (1); homocitrate synthase activity (2); hydroxymethylglutaryl-CoA synthase activity (1); malate synthase activity (1); citrate synthase activity (1)
